Early-onset progressive encephalopathy-spastic ataxia-distal spinal muscular atrophy syndrome
Homo sapiens, Orphanet rare diseases and associated genes

A rare genetic neurodegenerative disease characterized by neonatal to infantile onset of hypotonia, developmental delay, regression of motor skills with distal amyotrophy, ataxia, and spasticity, absent speech or dysarthria, and moderate to severe cognitive impairment. Optic atrophy may also be associated. Brain imaging shows cerebellar atrophy and thin corpus callosum, as well as brain iron accumulation in the pallidum and substantia nigra beginning during the second decade of life.

Identifier: ORPHA:496756
Parent terms: is a Neurodegeneration with brain iron accumulation; is a Autosomal recessive distal hereditary motor neuropathy; is a Autosomal recessive degenerative and progressive cerebellar ataxia; is a Rare syndromic intellectual disability without multiple congenital anomalies/dysmorphic syndrome

Associated genes (1):
- TBCE (tubulin folding cofactor E): disease-causing germline mutation(s), PMID:27666369
